# TPT1-AS1

Organism: Homo sapiens
Source: Enrichr library lncHUB lncRNA Co-Expression
Set type: genes whose expression correlates most with the named gene across public RNA-seq samples
Resource: https://amp.pharm.mssm.edu/lnchub/

Genes (100):
- ACCS (1-aminocyclopropane-1-carboxylate synthase homolog (inactive))
- ADAT2 (adenosine deaminase tRNA specific 2)
- AGAP4 (ArfGAP with GTPase domain, ankyrin repeat and PH domain 4)
- AGAP5 (ArfGAP with GTPase domain, ankyrin repeat and PH domain 5)
- AGAP6 (ArfGAP with GTPase domain, ankyrin repeat and PH domain 6)
- ANKRD10 (ankyrin repeat domain 10)
- ANKRD36B (ankyrin repeat domain 36B)
- ARGLU1 (arginine and glutamate rich 1)
- C20orf203 (chromosome 20 open reading frame 203)
- C6orf163 (chromosome 6 open reading frame 163)
- CCDC122 (coiled-coil domain containing 122)
- CCDC14 (coiled-coil domain containing 14)
- CCDC66 (coiled-coil domain containing 66)
- CDC16 (cell division cycle 16)
- CEP162 (centrosomal protein 162)
- CEP95 (centrosomal protein 95)
- CLHC1 (clathrin heavy chain linker domain containing 1)
- CPAP (centrosome assembly and centriole elongation protein)
- DET1 (DET1 partner of COP1 E3 ubiquitin ligase)
- DNAH1 (dynein axonemal heavy chain 1)
- DNHD1 (dynein heavy chain domain 1)
- FAM228B (family with sequence similarity 228 member B)
- FNBP4 (formin binding protein 4)
- GPALPP1 (GPALPP motifs containing 1)
- GTF2F2 (general transcription factor IIF subunit 2)
- HMBOX1 (homeobox containing 1)
- L3MBTL1 (L3MBTL histone methyl-lysine binding protein 1)
- LENG8 (leukocyte receptor cluster member 8)
- LRRC37A (leucine rich repeat containing 37A)
- LRRC37A2 (leucine rich repeat containing 37 member A2)
- LRRC37B (leucine rich repeat containing 37B)
- LUC7L (LUC7 like)
- LUC7L3 (LUC7 like 3 pre-mRNA splicing factor)
- LY6G5B (lymphocyte antigen 6 family member G5B)
- METAP1D (methionyl aminopeptidase type 1D, mitochondrial)
- MSH5 (mutS homolog 5)
- MSH5-SAPCD1 (MSH5-SAPCD1 readthrough (NMD candidate))
- N4BP2L2 (NEDD4 binding protein 2 like 2)
- NAA16 (N-alpha-acetyltransferase 16, NatA auxiliary subunit)
- NHLRC3 (NHL repeat containing 3)
- NKTR (natural killer cell triggering receptor)
- NPHP3 (nephrocystin 3)
- NPIPA2 (nuclear pore complex interacting protein family member A2)
- NPIPA3 (nuclear pore complex interacting protein family member A3)
- NPIPA5 (nuclear pore complex interacting protein family member A5)
- NPIPA7 (nuclear pore complex interacting protein family member A7)
- NPIPA8 (nuclear pore complex interacting protein family member A8)
- NPIPA9 (nuclear pore complex interacting protein family member A9)
- NPIPB11 (nuclear pore complex interacting protein family member B11)
- NPIPB12 (nuclear pore complex interacting protein family member B12)
- NPIPB13 (nuclear pore complex interacting protein family, member B13)
- NPIPB2 (nuclear pore complex interacting protein family member B2)
- NPIPB3 (nuclear pore complex interacting protein family member B3)
- NPIPB4 (nuclear pore complex interacting protein family member B4)
- NPIPB5 (nuclear pore complex interacting protein family member B5)
- NPIPB6 (nuclear pore complex interacting protein family member B6)
- NPIPB7 (nuclear pore complex interacting protein family member B7)
- NPIPB8 (nuclear pore complex interacting protein family member B8)
- NPIPB9 (nuclear pore complex interacting protein family member B9)
- PAN3 (poly(A) specific ribonuclease subunit PAN3)
- PAXBP1 (PAX3 and PAX7 binding protein 1)
- PNISR (PNN interacting serine and arginine rich protein)
- RAD52 (RAD52 DNA repair protein)
- RBM26 (RNA binding motif protein 26)
- RBM33 (RNA binding motif protein 33)
- RBM5 (RNA binding motif protein 5)
- RBM6 (RNA binding motif protein 6)
- RCN1 (reticulocalbin 1)
- RGL4 (ral guanine nucleotide dissociation stimulator like 4)
- SETDB2 (SET domain bifurcated histone lysine methyltransferase 2)
- STK36 (serine/threonine kinase 36)
- SUGT1 (SGT1 assembly cochaperone of MIS12 kinetochore complex)
- SUPT20H (SPT20 homolog, SAGA complex component)
- TAS2R5 (taste 2 receptor member 5)
- TIA1 (TIA1 cytotoxic granule associated RNA binding protein)
- TPP2 (tripeptidyl peptidase 2)
- TRIM13 (tripartite motif containing 13)
- TTLL3 (tubulin tyrosine ligase like 3)
- UPF3A (UPF3A regulator of nonsense mediated mRNA decay)
- USPL1 (ubiquitin specific peptidase like 1)
- WDR27 (WD repeat domain 27)
- ZKSCAN7 (zinc finger with KRAB and SCAN domains 7)
- ZKSCAN8 (zinc finger with KRAB and SCAN domains 8)
- ZMYM2 (zinc finger MYM-type containing 2)
- ZNF141 (zinc finger protein 141)
- ZNF195 (zinc finger protein 195)
- ZNF248 (zinc finger protein 248)
- ZNF26 (zinc finger protein 26)
- ZNF333 (zinc finger protein 333)
- ZNF337 (zinc finger protein 337)
- ZNF345 (zinc finger protein 345)
- ZNF445 (zinc finger protein 445)
- ZNF514 (zinc finger protein 514)
- ZNF660 (zinc finger protein 660)
- ZNF69 (zinc finger protein 69)
- ZNF70 (zinc finger protein 70)
- ZNF783 (zinc finger protein 783)
- ZNF785 (zinc finger protein 785)
- ZNF789 (zinc finger protein 789)
- ZRANB2 (zinc finger RANBP2-type containing 2)
